# Autosomal dominant vitreoretinochoroidopathy

Organism: Homo sapiens
Source: DisGeNET, all sources
Class: Disease or Syndrome

Score 0.3 or more (1):
BEST1

Score below 0.1, mostly text-mined (7):
ARSF, PLXNA2, PSMD4, SRSF1, SRSF2, SRSF5, SRSF6

UMLS: C3888099
